# ZBTB20 (zinc finger and BTB domain containing 20)

Organism: Homo sapiens
Source: ChEA3, ARCHS4 co-expression library
Content: the 300 genes whose expression follows the factor's most closely across public RNA-seq samples

Co-expressed genes (300):
CACNA1A, SULT1A1, ZNF66, PCNX2, ADRB1, SUZ12P1, SENP7, ALG14, BTBD9, PPARA, BCDIN3D, OR10N1P, DPP6, PCDHB1, PPM1N, NPM1P14, KPNA5, PGBD4, TNRC6B, APOOL, HMGN1P14, PDGFA, GDPGP1, TRIM72, TBC1D8B,
CELF5, CD47, MTHFD2P1, ZNF688, ZNF414, HNRNPA1P54, VRK3, SETSIP, ZNF26, DCUN1D3, GPR85, PIAS2, CDKL1, SCRG1, SHOX, RPS3AP46, GPM6A, SPATA17, GBP1P1, MARVELD2, RAB12, LRRC37A, ZNF333, ADAMTSL3, ZNF506,
SCUBE1, EMX2, PLD5, EI24P3, RPAP2, ZNF891, KAT7, NMD3, ZSWIM1, USP8, HLA-DQA1, NCALD, NAALADL2, MYO3B, SLITRK4, ZNF483, SLITRK5, INTU, HOOK3, SHISA9, GPR35, BTBD7P1, FRK, MIPOL1, SERAC1,
RPGRIP1, PDE11A, ERCC4, SYT14, ZBTB8B, LPIN3, GPLD1, WDPCP, RPS2P45, ZNF320, PPIL6, SRGAP1, ANKRD36, SFT2D2, NEDD4, RPS6KA5, TRIM41, MPV17L, RREB1, NPAS3, ZNF793, CACNA1D, CA5A, MGAT4C, CYSLTR1,
MAGI2, ZNF70, ZBTB8A, EFR3B, U2AF2, SDC3, ANK3, FBXL17, ASB3, PBX1, RNASEH2B, CNR2, CCDC122, RPL29, KIAA1328, SLC60A2P1, ASTN2, TTC39C, ZNF652, CPEB1, USP27X, FSIP2, ODF2L, KLLN, NTNG1,
HEPACAM, REV3L, NEUROD2, BAZ2B, TMEM212, RPL8, AGO3, ANKS1B, CNNM2, ABCC9, SAMD12, FADS3, LPP, RAD52, FAM221A, ABCA9, YIPF4, XKR4, CELF4, WDR1, AFMID, SZRD1, SULT1B1, SPATA4, KRTAP5-4,
PCDHA4, PDZD7, ORC4, RPSAP48, APH1A, PPM1K, ZNF562, PTCH1, CFAP69, CLN5, PLCE1, TRMT9B, MCF2L2, TRIM28, NOVA1, CADM1, GANAB, SCAND2P, AHCY, FAM228B, DOCK7, KCNJ15, AKAP9, RPS6KA6, LRRC59,
MYLK3, SLC35E3, EIF4H, MARVELD3, ISY1-RAB43, TTC7B, SENP2, OPHN1, PES1, HDGF, CCDC144A, EIF5A, ADAM32, CHD9, SYNE1, KCNB1, MOGS, PRPF19, NEDD4L, NEK5, NCAM1, RSRC1, PPP6R1, GPATCH2, KCNJ3,
RAB1B, PHC3, RBM22P2, RAB35, TRAF7, PRKCSH, OR7E94P, DST, PEAK1, PGAM1, TKT, OSBPL6, ZNF445, BTF3, CCT7, RUFY2, RAD54L2, ZDHHC15, RPL12, GPR137C, CNKSR3, PPP1R9A, NPFFR1, GTF2IRD2, RHD,
MBD5, SDF4, ATXN7L3, DUX4L52, CFL1, SLC2A4, UPF1, MYO9A, HNRNPAB, LIPH, ARHGEF26, ASPA, RILPL1, ZNF37A, CAPZB, TPD52L2, UBTFL9, ZSCAN30, RNF150, TLCD2, HTN1, VARS1, PKM, WTIP, OAZ1,
FLII, MDM4, ZNF264, P4HB, ZNF37BP, EIF4G1, CNKSR2, SPINK9, N4BP2L2, EYA1, YKT6, SFI1, PSMD3, PPIAL4G, GNB2, NELFB, NEUROD1, EEF1G, CRB1, RCC2, CYCSP35, STIP1, KCNE4, SSRP1, PFN1,
HTATSF1P1, FAM110D, TEX9, SCLY, TFAP4, SNRPB, BSG, AP2M1, NEGR1, LSAMP, MYT1L, ZC3H8, KCNJ2, TMED9, ZNF280D, DMAC2L, PAK3, DCAF15, CFAP54, NACC1, BAG6, IL1RAPL1, BRWD1, CEP43, TMEM106B
